microRNA set: regulation of phosphatidylinositol dephosphorylation (GO:0060304)
Species: Homo sapiens
Database: miEAA, GO Annotations indirect mature

microRNAs (145):
hsa-miR-646, hsa-miR-106b-5p, hsa-miR-4257, hsa-miR-1323, hsa-miR-6736-3p, hsa-miR-6738-5p, hsa-miR-4531, hsa-miR-4761-5p, hsa-miR-5194, hsa-miR-125b-5p, hsa-miR-373-3p, hsa-miR-548bb-3p, hsa-miR-3188, hsa-miR-5703, hsa-miR-192-5p, hsa-miR-433-3p, hsa-miR-548h-3p, hsa-miR-4757-5p, hsa-miR-218-5p, hsa-miR-34a-5p, hsa-miR-520e-3p, hsa-miR-520g-3p, hsa-miR-4502, hsa-miR-193b-3p, hsa-miR-6509-5p,
hsa-miR-302c-3p, hsa-miR-6843-3p, hsa-miR-3943, hsa-miR-497-5p, hsa-miR-20a-5p, hsa-miR-6866-5p, hsa-miR-6873-5p, hsa-miR-3674, hsa-miR-130b-3p, hsa-miR-374a-3p, hsa-miR-6838-5p, hsa-miR-17-5p, hsa-miR-5582-3p, hsa-miR-548aj-3p, hsa-miR-4453, hsa-miR-5089-5p, hsa-miR-376a-5p, hsa-miR-520b-3p, hsa-miR-4524a-5p, hsa-miR-4694-3p, hsa-miR-7-1-3p, hsa-miR-27b-3p, hsa-miR-6084, hsa-miR-372-3p, hsa-miR-548ac,
hsa-miR-503-5p, hsa-miR-20b-5p, hsa-miR-212-5p, hsa-miR-186-3p, hsa-miR-548am-3p, hsa-miR-302e, hsa-miR-15b-5p, hsa-miR-16-5p, hsa-miR-8073, hsa-miR-302d-3p, hsa-miR-302a-3p, hsa-miR-3128, hsa-miR-6808-3p, hsa-miR-548o-3p, hsa-miR-6790-3p, hsa-miR-512-3p, hsa-miR-361-3p, hsa-miR-5589-5p, hsa-miR-106b-3p, hsa-miR-7114-3p, hsa-miR-548aq-3p, hsa-miR-3908, hsa-miR-181a-5p, hsa-miR-490-3p, hsa-miR-6884-3p,
hsa-miR-520a-3p, hsa-miR-1912-3p, hsa-miR-423-5p, hsa-miR-4310, hsa-miR-107, hsa-miR-103a-3p, hsa-miR-4516, hsa-miR-4731-5p, hsa-miR-520c-3p, hsa-miR-148a-3p, hsa-miR-619-5p, hsa-miR-195-5p, hsa-miR-548x-3p, hsa-miR-6506-5p, hsa-miR-3065-5p, hsa-miR-595, hsa-miR-495-3p, hsa-miR-4255, hsa-miR-4524b-5p, hsa-miR-6744-3p, hsa-miR-548ah-3p, hsa-miR-548d-3p, hsa-miR-99a-5p, hsa-miR-7-2-3p, hsa-miR-1295b-5p,
hsa-miR-136-5p, hsa-miR-424-5p, hsa-miR-150-5p, hsa-miR-8066, hsa-miR-526b-3p, hsa-miR-4454, hsa-miR-4636, hsa-miR-519d-3p, hsa-miR-520h, hsa-miR-1225-3p, hsa-miR-548z, hsa-miR-4538, hsa-miR-215-5p, hsa-miR-221-5p, hsa-miR-552-5p, hsa-miR-3529-3p, hsa-miR-93-5p, hsa-miR-92b-3p, hsa-miR-6513-3p, hsa-miR-6878-3p, hsa-miR-877-5p, hsa-miR-142-3p, hsa-miR-548j-3p, hsa-miR-1180-5p, hsa-miR-6849-3p,
hsa-miR-4434, hsa-miR-520d-3p, hsa-miR-15a-5p, hsa-miR-6847-5p, hsa-miR-106a-5p, hsa-miR-196a-3p, hsa-miR-1914-3p, hsa-miR-7848-3p, hsa-miR-32-5p, hsa-miR-21-5p, hsa-miR-548ae-3p, hsa-miR-7973, hsa-miR-5688, hsa-miR-7157-5p, hsa-miR-92a-3p, hsa-miR-302b-3p, hsa-miR-124-5p, hsa-miR-4501, hsa-miR-6848-3p, hsa-miR-6821-3p
